# Olig2 (oligodendrocyte transcription factor 2)

Organism: Mus musculus
Source: TFLink, small-scale evidence

Targets (3):
- Gfap (glial fibrillary acidic protein): chromatin immunoprecipitation assay, inferred by curator [GTRD, TRRUST]; PMID 29087512, 27924024, 14576772
- Sox10 (SRY (sex determining region Y)-box 10): chromatin immunoprecipitation assay, inferred by curator [GTRD, TRRUST]; PMID 29087512, 27924024, 20959288
- Pdgfra (platelet derived growth factor receptor, alpha polypeptide): chromatin immunoprecipitation assay, inferred by curator [GTRD, TRRUST]; PMID 17442807, 29087512, 27924024
